Gene list: 15723654-Table3
Species: Homo sapiens
Database: Harmonizome dataset GeneSigDB Published Gene Signatures
Study: PMID:15723654
Link: http://genesigdb.org/genesigdb/signaturedetail.jsp?signatureId=15723654-Table3
Set type: PubMedID
Association: gene-PubMedID associations by PubMedID of publication reporting gene signature
Measurement: association by data aggregation

Genes (23):
CCK, CCNE1, CD44, CDK6, CTNNB1, CYP1A1, DNMT3A, EGR2, ERBB2, IQGAP1, KRAS, LMO2, MET, MLH1, MTAP, MYBL2, MYC, PVT1, RB1, SDC1, SNRPN, TEK, ZBTB35
